# neurodevelopmental disorder with parkinsonism or other movement abnormalities

Organism: Xenopus tropicalis
Source: Alliance of Genome Resources disease annotations
Evidence codes: IEA electronic annotation

An autosomal recessive intellectual developmental disorder that is characterized by mild to severe developmental delay or intellectual disability and movement abnormalities including spasticity, early onset-parkinsonism with dystonia, myoclonus, or a combination of these and that has material basis in homozygous or compound heterozygous mutation in the EPG5 gene on chromosome 18q12-q21.

Associated genes (1):
- epg5 (ectopic P-granules autophagy protein 5 homolog): implicated via orthology, IEA based on EPG5 (Hsa)

Identifier: DOID:0051076
Synonyms: NEDPAM
Parent terms: is a autosomal recessive intellectual developmental disorder
